Compound: Curcumin
Species: Homo sapiens
Database: DSigDB
Evidence: kinase inhibitor profiling, MRC panel

Targets (14):
- MAP4K2 (mitogen-activated protein kinase kinase kinase kinase 2): 7.0% of control activity at 10.00uM
- DYRK1A (dual specificity tyrosine phosphorylation regulated kinase 1A): 3.0% of control activity at 10.00uM
- RIPK2 (receptor interacting serine/threonine kinase 2): 14.0% of control activity at 1.00uM; 10.0% of control activity at 10.00uM
- PIM3 (Pim-3 proto-oncogene, serine/threonine kinase): 12.0% of control activity at 10.00uM
- CLK2 (CDC like kinase 2): 7.0% of control activity at 10.00uM
- PHKA2 (phosphorylase kinase regulatory subunit alpha 2): 10.0% of control activity at 1.00uM; 2.0% of control activity at 10.00uM
- MAPK15 (mitogen-activated protein kinase 15): 11.0% of control activity at 10.00uM
- DYRK2 (dual specificity tyrosine phosphorylation regulated kinase 2): 3.0% of control activity at 1.00uM; 2.0% of control activity at 10.00uM
- HIPK2 (homeodomain interacting protein kinase 2): 11.0% of control activity at 10.00uM
- PIM1 (Pim-1 proto-oncogene, serine/threonine kinase): 12.0% of control activity at 10.00uM
- DYRK3 (dual specificity tyrosine phosphorylation regulated kinase 3): 5.0% of control activity at 1.00uM; 4.0% of control activity at 10.00uM
- MINK1 (misshapen like kinase 1): 12.0% of control activity at 10.00uM
- RPS6KA1 (ribosomal protein S6 kinase A1): 15.0% of control activity at 10.00uM
- MAP3K11 (mitogen-activated protein kinase kinase kinase 11): 6.0% of control activity at 1.00uM; 6.0% of control activity at 10.00uM
